positive regulation of toll-like receptor 7 signaling pathway
Mus musculus, Gene Ontology annotations

Any process that activates or increases the frequency, rate, or extent of toll-like receptor 7 signaling pathway.

Identifier: GO:0034157
Synonyms: positive regulation of TLR7 signaling pathway; positive regulation of toll-like receptor 7 signalling pathway
Parent terms: is a regulation of toll-like receptor 7 signaling pathway; is a positive regulation of pattern recognition receptor signaling pathway; is a positive regulation of intracellular signal transduction
Regulates: positively regulates toll-like receptor 7 signaling pathway
Aspect: biological process
Evidence codes: IBA biological aspect of ancestor; IEA electronic annotation; IMP mutant phenotype; ISO sequence orthology; ISS sequence or structural similarity

Genes annotated directly (6):
- Rsad2 (radical S-adenosyl methionine domain containing 2): involved in, IMP PMID:21435586
- Treml4 (triggering receptor expressed on myeloid cells-like 4): involved in, IMP PMID:25848864; IBA; ISO
- Ddx3x (DEAD box helicase 3, X-linked): involved in, ISS; ISO
- Slc15a4 (solute carrier family 15, member 4): involved in, IMP PMID:21045126; IMP PMID:25238095; IEA; ISO
- Ptpn22 (protein tyrosine phosphatase, non-receptor type 22 (lymphoid)): involved in, IMP (occurs in myeloid dendritic cell) PMID:23871208
- Tasl (TLR adaptor interacting with endolysosomal SLC15A4): involved in, ISS; IEA; ISO
